Organism: Mus musculus
Source: miEAA, GO Annotations indirect mature

microRNAs (17):
mmu-miR-30e-5p, mmu-miR-669n, mmu-miR-195a-5p, mmu-miR-491-5p, mmu-miR-340-5p, mmu-miR-181a-5p, mmu-miR-5129-5p, mmu-miR-3059-5p, mmu-miR-107-3p, mmu-miR-301b-3p, mmu-miR-24-3p, mmu-miR-1903, mmu-miR-26a-5p, mmu-miR-126a-5p, mmu-miR-425-5p, mmu-miR-34b-5p, mmu-miR-149-5p

microRNA set: gliogenesis (GO:0042063)
